Phenotype: abnormal nephrogenic zone morphology
Species: Mus musculus
Database: Mouse Genome Informatics, Mammalian Phenotype annotations of single-gene genotypes
Description: any structural anomaly in the region found at the periphery of the developing metanephros within which the metanephric mesenchyme aggregates around the tips of the ureteric tree to form the nephrons; in rodents including mice, this region normally disappears within the first postnatal week when nephrogenesis ceases and only mature nephrons are present; in humans, it is lost by 36 weeks of gestation
Identifier: MP:0011334
Parent terms: is a abnormal kidney development
Child terms with annotated genes: absent nephrogenic zone (1)

Genes whose perturbation gives this phenotype (11):
- Bcl2 (B cell leukemia/lymphoma 2): Bcl2<tm1Dlo>/Bcl2<tm1Dlo> PMID:8623928; Bcl2<tm1Sjk>/Bcl2<tm1Sjk> PMID:7840250; Bcl2<tm1Dlo>/Bcl2<tm1Dlo> PMID:11709185
- Bicc1 (BicC family RNA binding protein 1): Bicc1<tm1Emdr>/Bicc1<tm1Emdr> PMID:20215348
- Bmp4 (bone morphogenetic protein 4): Bmp4<tm2Blh>/Bmp4<+> PMID:10749566
- Foxd1 (forkhead box D1): Foxd1<tm1Lai>/Foxd1<tm1Lai> PMID:8666231
- Krd (kidney and retinal defects): Krd/Krd<+> PMID:7835879
- Pax2 (paired box 2): Pax2<1Neu>/Pax2<+> PMID:10587573
- Pbx1 (pre B cell leukemia homeobox 1): Pbx1<tm1Mlc>/Pbx1<tm1Mlc> PMID:12591246
- Ptgs2 (prostaglandin-endoperoxide synthase 2): Ptgs2<tm1Unc>/Ptgs2<tm1Unc> PMID:8521477
- Slit2 (slit guidance ligand 2): Slit2<tm1Matl>/Slit2<tm1Matl> PMID:15130495
- Spry1 (sprouty RTK signaling antagonist 1): Spry1<tm1.1Jdli>/Spry1<tm1.1Jdli> PMID:15691764
- Vegfa (vascular endothelial growth factor A): Vegfa<tm1Pec>/Vegfa<tm1Pec> PMID:12039984

Further genes annotated to more specific terms (1):
Ret
